Organism: Homo sapiens
Source: GeneSigDB
Tissue: Ovarian
Study organism: Human
Platform: Custom cDNA Array
Source paper: PMID 16969345, Table31

Genes (24):
- COL6A1 (collagen type VI alpha 1 chain)
- SH3GL1 (SH3 domain containing GRB2 like 1, endophilin A2)
- ZIM2 (zinc finger imprinted 2)
- AC010859.1
- SLC23A1 (solute carrier family 23 member 1)
- PAX8 (paired box 8)
- DCT (dopachrome tautomerase)
- LAMB2 (laminin subunit beta 2)
- CIRBP (cold inducible RNA binding protein)
- IGFBP5 (insulin like growth factor binding protein 5)
- FOXO1 (forkhead box O1)
- ID4 (inhibitor of DNA binding 4)
- LRP6 (LDL receptor related protein 6)
- MAOB (monoamine oxidase B)
- SMARCA2 (SWI/SNF related BAF chromatin remodeling complex subunit ATPase 2)
- SERPING1 (serpin family G member 1)
- SPARCL1 (SPARC like 1)
- LEPR (leptin receptor)
- STAR (steroidogenic acute regulatory protein)
- RBP1 (retinol binding protein 1)
- LTBP2 (latent transforming growth factor beta binding protein 2)
- GSTM5 (glutathione S-transferase mu 5)
- OPCML (opioid binding protein/cell adhesion molecule like)
- INSR (insulin receptor)

Signature: Ovarian_Biade06_25genes_BenignvBorderlinevMalignant
Table 3 Identification of genes that distinguish among benign  borderline and malignant ovarian tumours by prediction analysis of microarrays
